microRNA set: ARL2
Species: Homo sapiens
Database: miEAA, miRTarBase mature

microRNAs (39):
- hsa-miR-6747-5p
- hsa-miR-4779
- hsa-miR-7155-5p
- hsa-miR-214-3p
- hsa-miR-195-5p
- hsa-miR-6794-5p
- hsa-miR-4664-5p
- hsa-miR-4716-3p
- hsa-miR-3659
- hsa-miR-4651
- hsa-miR-7847-3p
- hsa-miR-877-3p
- hsa-miR-92a-3p
- hsa-miR-6812-5p
- hsa-miR-7154-3p
- hsa-miR-5787
- hsa-miR-766-5p
- hsa-miR-765
- hsa-miR-3152-3p
- hsa-miR-16-5p
- hsa-miR-4534
- hsa-miR-370-3p
- hsa-miR-6870-5p
- hsa-miR-608
- hsa-miR-6745
- hsa-miR-4505
- hsa-miR-122-5p
- hsa-miR-6737-5p
- hsa-miR-6880-5p
- hsa-miR-4723-5p
- hsa-miR-342-5p
- hsa-miR-363-5p
- hsa-miR-4743-5p
- hsa-miR-7111-5p
- hsa-miR-6894-5p
- hsa-miR-6819-5p
- hsa-miR-4731-5p
- hsa-miR-5698
- hsa-miR-4690-5p
